nephrotic syndrome type 16
Xenopus tropicalis, Alliance of Genome Resources disease annotations

A familial nephrotic syndrome that has material basis in homozygous or compound heterozygous mutation in the KANK2 gene on chromosome 19p13.

Identifier: DOID:0080272
Synonyms: nephrotic syndrome 16; NPHS16
Parent terms: is a autosomal recessive disease; is a familial nephrotic syndrome
Evidence codes: IEA electronic annotation

Associated genes (1):
- kank2 (KN motif and ankyrin repeat domains 2): implicated via orthology, IEA based on KANK2 (Hsa)
